Organism: Homo sapiens
Source: miEAA, GO Annotations indirect mature

microRNAs (322):
hsa-miR-1227-5p, hsa-miR-4700-3p, hsa-miR-6797-5p, hsa-miR-6825-5p, hsa-miR-6851-5p, hsa-miR-1292-5p, hsa-miR-4644, hsa-miR-15a-5p, hsa-miR-6129, hsa-miR-24-2-5p, hsa-miR-5700, hsa-miR-30a-5p, hsa-miR-3158-5p, hsa-miR-4796-3p, hsa-miR-1237-5p, hsa-miR-4306, hsa-miR-4747-5p, hsa-miR-1226-5p, hsa-miR-15b-5p, hsa-miR-28-5p, hsa-miR-4267, hsa-miR-193b-3p, hsa-miR-3664-3p, hsa-miR-3189-3p, hsa-miR-6720-3p,
hsa-miR-624-3p, hsa-miR-631, hsa-miR-5000-3p, hsa-miR-542-3p, hsa-miR-199a-5p, hsa-miR-612, hsa-miR-3190-5p, hsa-miR-33a-5p, hsa-miR-6755-5p, hsa-miR-6785-5p, hsa-miR-626, hsa-miR-509-3-5p, hsa-miR-6821-5p, hsa-miR-92b-3p, hsa-miR-551b-5p, hsa-miR-3136-3p, hsa-miR-500b-3p, hsa-miR-184, hsa-miR-3674, hsa-miR-30b-3p, hsa-miR-3611, hsa-miR-4515, hsa-miR-6754-5p, hsa-miR-205-3p, hsa-miR-1260b,
hsa-miR-6875-5p, hsa-miR-4755-3p, hsa-miR-5703, hsa-miR-6807-5p, hsa-miR-3652, hsa-miR-296-3p, hsa-miR-3135a, hsa-miR-6884-5p, hsa-miR-6506-5p, hsa-miR-4722-5p, hsa-miR-4436a, hsa-miR-214-3p, hsa-miR-4704-3p, hsa-miR-219b-5p, hsa-miR-6854-5p, hsa-miR-4270, hsa-miR-223-3p, hsa-miR-3689b-3p, hsa-miR-4435, hsa-miR-3154, hsa-miR-1908-5p, hsa-miR-574-5p, hsa-miR-3139, hsa-miR-6746-3p, hsa-miR-485-5p,
hsa-miR-6813-5p, hsa-miR-3689d, hsa-miR-6889-5p, hsa-miR-769-5p, hsa-miR-149-3p, hsa-miR-6882-3p, hsa-miR-1285-3p, hsa-miR-383-3p, hsa-miR-1264, hsa-miR-6781-5p, hsa-miR-3196, hsa-miR-1273h-3p, hsa-miR-4478, hsa-miR-4697-3p, hsa-miR-5698, hsa-miR-665, hsa-miR-4285, hsa-miR-6832-5p, hsa-miR-4302, hsa-miR-548ag, hsa-miR-4516, hsa-miR-4697-5p, hsa-miR-493-3p, hsa-miR-4650-5p, hsa-miR-6799-5p,
hsa-miR-3202, hsa-miR-4428, hsa-miR-504-3p, hsa-miR-338-3p, hsa-miR-185-3p, hsa-miR-6509-3p, hsa-miR-4797-5p, hsa-miR-3911, hsa-miR-6876-5p, hsa-miR-4690-5p, hsa-miR-6504-3p, hsa-miR-4418, hsa-miR-4711-5p, hsa-miR-509-5p, hsa-miR-4488, hsa-miR-7106-5p, hsa-miR-1825, hsa-miR-548c-3p, hsa-miR-3135b, hsa-miR-4434, hsa-miR-193a-3p, hsa-miR-4271, hsa-miR-511-5p, hsa-miR-7160-3p, hsa-miR-4260,
hsa-miR-658, hsa-miR-6515-5p, hsa-miR-6165, hsa-miR-6829-5p, hsa-miR-4734, hsa-miR-4772-3p, hsa-miR-3661, hsa-miR-6787-5p, hsa-miR-3155a, hsa-miR-1249-5p, hsa-miR-598-3p, hsa-miR-6757-5p, hsa-miR-3155b, hsa-miR-4441, hsa-miR-4663, hsa-miR-16-5p, hsa-miR-30e-5p, hsa-miR-194-3p, hsa-miR-619-5p, hsa-miR-4476, hsa-miR-185-5p, hsa-miR-6791-3p, hsa-miR-126-3p, hsa-miR-4531, hsa-miR-33b-5p,
hsa-miR-6499-3p, hsa-miR-6758-3p, hsa-miR-6720-5p, hsa-miR-6890-3p, hsa-miR-873-5p, hsa-miR-6721-5p, hsa-miR-3929, hsa-miR-3126-5p, hsa-miR-6836-3p, hsa-miR-3133, hsa-miR-6760-5p, hsa-miR-5197-3p, hsa-miR-761, hsa-miR-6828-5p, hsa-miR-4781-5p, hsa-miR-3689c, hsa-miR-21-5p, hsa-miR-6860, hsa-miR-5008-5p, hsa-miR-1255a, hsa-miR-548s, hsa-miR-7160-5p, hsa-miR-6731-5p, hsa-miR-24-1-5p, hsa-miR-296-5p,
hsa-miR-30d-5p, hsa-miR-588, hsa-miR-6780a-5p, hsa-miR-122-5p, hsa-miR-586, hsa-miR-4475, hsa-miR-6722-5p, hsa-miR-1281, hsa-miR-30c-5p, hsa-miR-5187-5p, hsa-miR-92b-5p, hsa-miR-4650-3p, hsa-miR-6877-5p, hsa-miR-3166, hsa-miR-708-5p, hsa-miR-6820-5p, hsa-miR-3937, hsa-miR-499b-5p, hsa-miR-6762-3p, hsa-miR-7-5p, hsa-miR-4530, hsa-miR-145-5p, hsa-miR-199b-5p, hsa-miR-4691-3p, hsa-miR-6816-5p,
hsa-miR-191-5p, hsa-miR-140-3p, hsa-miR-671-5p, hsa-miR-6779-5p, hsa-miR-3149, hsa-miR-4438, hsa-miR-1260a, hsa-miR-8059, hsa-miR-1304-3p, hsa-miR-7847-3p, hsa-miR-7851-3p, hsa-miR-765, hsa-miR-181a-2-3p, hsa-miR-7977, hsa-miR-1539, hsa-miR-6773-5p, hsa-miR-6130, hsa-miR-590-3p, hsa-miR-3934-3p, hsa-miR-4749-5p, hsa-miR-6724-5p, hsa-miR-4537, hsa-miR-6794-5p, hsa-miR-604, hsa-miR-7155-3p,
hsa-miR-4717-3p, hsa-miR-7151-3p, hsa-miR-4481, hsa-miR-186-5p, hsa-miR-143-5p, hsa-miR-3529-5p, hsa-miR-3180-3p, hsa-miR-5195-3p, hsa-miR-647, hsa-miR-8085, hsa-miR-6780b-5p, hsa-miR-3612, hsa-miR-625-5p, hsa-miR-3187-5p, hsa-miR-335-5p, hsa-miR-4451, hsa-miR-4728-5p, hsa-miR-6786-3p, hsa-miR-3926, hsa-miR-6883-5p, hsa-miR-9500, hsa-miR-4443, hsa-miR-2115-5p, hsa-miR-1224-3p, hsa-miR-4643,
hsa-miR-6891-5p, hsa-miR-3187-3p, hsa-miR-5186, hsa-miR-6512-3p, hsa-miR-4471, hsa-miR-379-5p, hsa-miR-6127, hsa-miR-513b-3p, hsa-miR-3689a-3p, hsa-miR-4430, hsa-miR-548ba, hsa-miR-3065-3p, hsa-miR-7515, hsa-miR-4745-5p, hsa-miR-6846-3p, hsa-miR-3192-5p, hsa-miR-6085, hsa-miR-942-3p, hsa-miR-5584-5p, hsa-miR-17-5p, hsa-miR-3619-5p, hsa-miR-4706, hsa-miR-1273h-5p, hsa-miR-153-5p, hsa-let-7e-5p,
hsa-miR-7111-5p, hsa-miR-3148, hsa-miR-26b-5p, hsa-miR-532-3p, hsa-miR-29b-2-5p, hsa-miR-449b-3p, hsa-miR-5189-5p, hsa-miR-3179, hsa-miR-548ai, hsa-miR-4668-5p, hsa-miR-4701-5p, hsa-miR-650, hsa-miR-6834-5p, hsa-miR-6870-5p, hsa-miR-3173-3p, hsa-miR-6879-3p, hsa-miR-8052, hsa-miR-22-3p, hsa-miR-5196-5p, hsa-miR-6728-5p, hsa-miR-132-5p, hsa-miR-6778-3p, hsa-miR-1250-3p, hsa-miR-4264, hsa-miR-6829-3p,
hsa-miR-30b-5p, hsa-miR-5693, hsa-miR-4510, hsa-miR-3180, hsa-miR-1255b-5p, hsa-miR-4779, hsa-miR-4716-3p, hsa-miR-6734-5p, hsa-miR-4723-5p, hsa-miR-5195-5p, hsa-miR-1295a, hsa-miR-195-5p, hsa-miR-570-5p, hsa-miR-3199, hsa-miR-6777-5p, hsa-miR-6133, hsa-miR-663a, hsa-miR-6823-5p, hsa-miR-4725-3p, hsa-miR-4771, hsa-miR-484, hsa-miR-6853-5p

microRNA set: thyroid hormone transmembrane transporter activity (GO:0015349)
